GO term: S100 protein binding
Species: Xenopus tropicalis
Database: Gene Ontology annotations
Description: Binding to a S100 protein. S100 is a small calcium and zinc binding protein produced in astrocytes that is implicated in Alzheimer's disease, Down Syndrome and ALS.
Identifier: GO:0044548
Synonyms: S100 binding
Parent terms: is a protein binding
Aspect: molecular function
Evidence codes: IBA biological aspect of ancestor; IEA electronic annotation

Genes annotated directly (2):
- cacybp (calcyclin binding protein): enables, IEA
- LOC100494223 (protein S100-B): enables, IBA
